# SRPK1 (SRSF protein kinase 1)

Organism: Homo sapiens
Source: PTMsigDB
Category: kinase substrate sites curated by PhosphoSitePlus

Substrates and sites (4):
- RBM4 (RNA binding motif protein 4): S309
- SRPK1 (SRSF protein kinase 1): S309; S33; S587; T326
- SRSF1 (serine and arginine rich splicing factor 1): S219; S209; S223; S215; S207; S225; S211; S213; S221; S217; S227; S205
- RBM8A (RNA binding motif protein 8A): S168; S166
